# Lake et al.Science.Ex5, Brain

Organism: Homo sapiens
Source: CellMarker 2.0
Tissue: Brain
Condition: normal

Marker genes (9):
- TLL1 (tolloid like 1): single-cell sequencing (PMID 27339989)
- RNF182 (ring finger protein 182): single-cell sequencing (PMID 27339989)
- IFITM10 (interferon induced transmembrane protein 10): single-cell sequencing (PMID 27339989)
- ABCC9 (ATP binding cassette subfamily C member 9): single-cell sequencing (PMID 27339989)
- IL1RAPL2 (interleukin 1 receptor accessory protein like 2): single-cell sequencing (PMID 27339989)
- ACOT11 (acyl-CoA thioesterase 11): single-cell sequencing (PMID 27339989)
- RCSD1 (RCSD domain containing 1): single-cell sequencing (PMID 27339989)
- ARSJ (arylsulfatase family member J): single-cell sequencing (PMID 27339989)
- ADTRP (androgen dependent TFPI regulating protein): single-cell sequencing (PMID 27339989)

Cell Ontology: CL:0000540
Papers: Neuronal subtypes and diversity revealed by single-nucleus RNA sequencing of the human brain. Science (New York, N.Y.) 2016 (PMID 27339989)
